Organism: Xenopus laevis
Source: Gene Ontology annotations
Aspect: biological process
Evidence codes: ISS sequence or structural similarity

Genes annotated directly (1):
- orai1.S (ORAI calcium release-activated calcium modulator 1 S homeolog): acts upstream of or within, ISS

Further genes annotated to more specific terms (2):
aplnr.L, aplnr.S

GO term: positive regulation of calcium ion transport
Any process that activates or increases the frequency, rate or extent of the directed movement of calcium ions into, out of or within a cell, or between cells, by means of some agent such as a transporter or pore.
Identifier: GO:0051928
Synonyms: positive regulation of calcium transport; up regulation of calcium ion transport; up-regulation of calcium ion transport; upregulation of calcium ion transport
Parent terms: is a positive regulation of monoatomic ion transport; is a regulation of calcium ion transport
Regulates: positively regulates calcium ion transport
Child terms with annotated genes: positive regulation of calcium ion transmembrane transport (2)
